METAP2 (Homo sapiens): relations recorded in MSigDB transcription factor motif sets

METAP2 has its expression controlled by CEBPG; ELK1; FOXF2.